Kinase: DMPK (DM1 protein kinase)
Species: Homo sapiens
Database: KEA3, STRING library
Content: functional partners from STRING

Associated proteins (1220):
A1BG-AS1, ABCC9, ABI1, ABI2, ABI3, ABR, ACSF2, ACTA1, ACTC1, ACTN2, ACTN3, ACTN4, ADAM20, ADCK1, ADCK2, AFF2, AGO2, AGPAT4, AGRN, ALB, ALG1, ALG11, ALG1L1P, ALG1L2, ALG2,
AMH, AMOT, AMOTL1, ANK1, ANK2, ANKFY1, ANKHD1, ANKRD17, ANKRD24, ANKRD28, ANKRD52, ANLN, ANXA5, AP2M1, APC, APC2, APLP1, APOC1, APOC2, APOE, APOH, APP, APPL1, AR, ARF1,
ARF3, ARF4, ARF5, ARF6, ARHGAP17, ARHGAP20, ARHGAP35, ARHGAP44, ARHGAP5, ARL1, ARL10, ARL11, ARL13B, ARL14, ARL15, ARL16, ARL17A, ARL17B, ARL3, ARL4A, ARL4C, ARL4D, ARL5A, ARL5B, ARL5C,
ARL6, ARL8A, ARL8B, ARL9, ASB10, ASB18, ASPH, ATAD2B, ATM, ATN1, ATP11B, ATP1A1, ATP1A2, ATP1A4, ATP2A1, ATP2A2, ATR, ATXN1, ATXN10, ATXN2, ATXN2L, ATXN3, ATXN7, AURKA, AURKB,
AURKC, AXIN1, AXIN2, AZI2, BAX, BAZ1A, BAZ1B, BAZ2A, BAZ2B, BCAM, BCL3, BDNF, BIN1, BIRC6, BMP10, BMP15, BMP2, BMP3, BMP4, BMP5, BMP6, BMP7, BMP8A, BMP8B, BOLA2,
BOLA2B, BPHL, BPTF, BRD2, BRDT, BST2, BTRC, BUB1B-PAK6, C8A, C9orf72, CACNA1A, CACNA1C, CACNA1S, CADM1, CALML6, CAMK2A, CAMK2B, CAMK2G, CAMKK1, CAMKK2, CAP2, CAPN3, CAPN9, CAPNS1, CAPNS2,
CAPZB, CASK, CASKIN2, CASP3, CASQ2, CAT, CAV3, CBL, CBLB, CBLC, CBX3, CCDC22, CCNA2, CCNC, CCND1, CCNE1, CCT3, CCT6B, CD28, CD4, CDC14B, CDC25C, CDC34, CDC42, CDK2,
CDK8, CDKN1A, CDKN1B, CDKN2A, CDKN3, CEBPD, CELF1, CELF2, CELF3, CELF5, CELF6, CERS1, CFAP126, CFL1, CFL2, CHCHD7, CHEK1, CHKA, CHKB, CHN2, CHRM2, CIT, CKM, CLCN1, CLIP3,
CLIP4, CNBP, CNN1, CNR1, COL6A1, COL6A2, COL6A3, COL6A6, COL8A2, CORIN, CORO2B, COX7A1, CPLANE2, CREBBP, CRISP2, CRISP3, CRK, CRKL, CRYAB, CSF2, CSNK2B, CSRP3, CTCF, CTLA4, CTNNAL1,
CTNNB1, CTSB, CTSC, CTSL, CUL1, CUL5, CWF19L1, CXCR4, CYP2A13, CYP2A6, CYP2A7, CYTIP, DAAM1, DAAM2, DACT3, DAPK3, DCP1B, DDX17, DDX5, DDX6, DERL1, DERL2, DERL3, DGCR8, DHDH,
DIAPH1, DIAPH2, DIAPH3, DICER1, DIRAS1, DIRAS2, DIRAS3, DLG4, DLG5, DMC1, DMD, DMWD, DNAJC27, DNAJC6, DNM2, DOK1, DOK2, DOK3, DOK4, DOK5, DOK6, DOK7, DROSHA, DSC2, DSG2,
DSTN, DTNA, DUSP8, DUX4, DUX4L1, DUX4L7, DUX4L8, DVL1, DVL2, DVL3, DYRK1B, DYSF, ECT2, ECT2L, EEF1AKMT2, EEF1G, EEF2, EFNA1, EFNA2, EFNA3, EFNA4, EFNA5, EFNB1, EFNB2, EFNB3,
EFS, EGFLAM, EGFR, EIF4G1, EIF4G2, EIF4G3, ELAVL1, ELAVL2, ELAVL3, ELAVL4, EMD, EML1, EML2, ENPP1, ENPP2, ENPP3, EP300, EPHX2, ERAS, ERBB2, ERBB3, ERBB4, ERCC1, ERLEC1, ETNK1,
ETNK2, EWSR1, EXO1, EYS, EZR, FAM174C, FAM193B, FANCM, FBXL19, FBXO34, FBXW11, FCGRT, FEN1, FGFR1, FHDC1, FHL2, FHOD1, FHOD3, FKBP10, FKBP11, FKBP14, FKBP15, FKBP1A, FKBP1B, FKBP1C,
FKBP2, FKBP3, FKBP4, FKBP5, FKBP6, FKBP7, FKBP8, FKBP9, FKRP, FMN1, FMN2, FMNL1, FMR1, FN1, FOS, FOXJ3, FRAT1, FRAT2, FRMPD2, FRS2, FRS3, FUS, FXN, FXR1, FXYD1,
FXYD7, G6PC1, G6PC2, GADD45A, GAK, GAPDH, GART, GAS7, GATA4, GDF1, GDF10, GDF11, GDF15, GDF2, GDF3, GDF5, GDF6, GDF7, GDF9, GEM, GJA1, GJA5, GJB2, GNAO1, GNB3,
GOPC, GP2, GPN2, GPR135, GPT, GPT2, GRAP, GRAP2, GRAPL, GRB2, GRID2IP, GRIN1, GRIP1, GRIP2, GTF2B, GUK1, GYS1, GYS2, H1-0, H3-7, HACE1, HCRT, HELZ2, HERC5, HERC6,
HGS, HIGD1C, HLA-DMB, HLCS, HNRNPA1, HNRNPA2B1, HNRNPA3, HNRNPC, HNRNPDL, HNRNPF, HNRNPH1, HNRNPH2, HNRNPU, HNRNPUL1, HNRNPUL2, HOXA2, HPS4, HRAS, HSF4, HSP90AA1, HSP90AB1, HSP90B1, HSPA4, HSPB1, HSPB2,
HSPB3, HSPB6, HSPB7, HSPB8, HSPB9, HSPBP1, HSPG2, HTN3, HTT, HUNK, IGDCC3, IGF1, IGF2, IGHV3-11, IGHV3-15, IGHV3-43D, IGHV4-38-2, IGLL5, IL16, ILK, ILKAP, INF2, INHA, INHBA, INHBB,
INHBC, INHBE, INPP5B, INPP5D, INPP5E, INPP5J, INPP5K, INPPL1, INS, INS-IGF2, INSR, INTS5, IPMK, IRS1, IRS2, IRS4, ISG15, ITPKB, ITSN1, ITSN2, JPH2, JPH3, JUP, KANK4, KAT14,
KAT2A, KCNA7, KCNH2, KCNIP1, KCNIP2, KCNIP3, KCNK3, KCNMB1, KDM6A, KDM6B, KHDRBS1, KHSRP, KIAA1614, KIDINS220, KIF11, KIF13A, KIF16B, KIF17, KIF1C, KIF20A, KIF20B, KIF23, KIF25, KIF3A, KIF3B,
KIF3C, KIF5A, KIF5B, KIF5C, KIF7, KIFC1, KIFC2, KIFC3, KIRREL1, KIRREL2, KIRREL3, KISS1R, KIT, KLHDC2, KLHL24, KLK1, KLK4, KRAS, KRT27, KRTAP1-4, KRTAP3-1, KRTAP3-2, KRTAP3-3, KRTAP9-2, LAD1,
LAMA2, LARGE1, LDB3, LEFTY1, LEFTY2, LGALS4, LGMN, LGR4, LIMK2, LIN37, LINC03041, LLGL1, LMNA, LNX1, LNX2, LOC102724560, LONRF2, LRFN3, LRFN4, LRGUK, LRIT1, LRIT3, LRRC10, LRRC23, LRRK2,
LURAP1, LY86, MAGI3, MAP2K1, MAP2K2, MAP2K5, MAP3K15, MAP3K5, MAP3K6, MAPK1, MAPK11, MAPK12, MAPK13, MAPK14, MAPK15, MAPK3, MAPK4, MAPK6, MAPK7, MAPT, MBNL1, MBNL2, MBNL3, MCM7, MED1,
MED12, MED15, MED17, MEF2A, MEF2B, MEF2C, MEF2D, MEIOSIN, MELK, MIB1, MIB2, MID1, MID2, MITF, MMD, MMD2, MPDZ, MRAS, MRPL16, MRPL58, MRPS12, MSH2, MSH3, MSH6, MSN,
MSTN, MT-ND5, MTHFR, MTMR1, MTOR, MTSS2, MYC, MYF5, MYF6, MYH11, MYH14, MYH3, MYH6, MYH7, MYH7B, MYL1, MYL10, MYL11, MYL12A, MYL12B, MYL2, MYL3, MYL4, MYL5, MYL6,
MYL6B, MYL7, MYL9, MYLK, MYO16, MYO18A, MYO7B, MYO9A, MYO9B, MYOD1, MYOG, MYOM1, MYOM2, MYSM1, NAP1L2, NCK1, NCK2, NEK10, NEK6, NEURL1B, NFIX, NFKBID, NGF, NHERF1, NHERF2,
NHERF4, NIM1K, NKX2-5, NME8, NMUR1, NMUR2, NODAL, NOTCH1, NOVA1, NR6A1, NRARP, NRAS, NTF3, NTF4, NUCLEOLIN, NUMB, NUMBL, NUP62CL, OBSCN, OCRL, ODF1, OPA3, OR7C1, OS9, OSGIN2,
OVOL1, OVOL3, PABPN1, PAG1, PAIP1, PAK1, PAK2, PAK3, PAK4, PAK5, PALLD, PARD3, PARD3B, PARD6A, PARD6B, PARD6G, PARK7, PARN, PASK, PATJ, PAX3, PBRM1, PCDH12, PCDH7, PCDHGC3,
PCM1, PDLIM3, PDLIM5, PDP1, PDP2, PDPK1, PDX1, PDZD11, PDZD2, PDZD7, PDZK1, PEPD, PEX6, PGLYRP3, PHF10, PHLPP2, PI4KB, PIDD1, PIGA, PIGL, PIK3C2A, PIK3R2, PIM1, PIM2, PIM3,
PKDCC, PKLR, PKM, PKP2, PKP4, PLAT, PLAUR, PLCB1, PLCB2, PLCB3, PLCB4, PLCD1, PLCD3, PLCD4, PLCE1, PLCG1, PLCG2, PLCH1, PLCH2, PLCL1, PLCL2, PLCZ1, PLD2, PLEC, PLEK,
PLEKHG5, PLEKHH2, PLN, PMS2, PNISR, POLR2I, POLR2L, POLR3F, PP2D1, PPEF1, PPEF2, PPM1A, PPM1B, PPM1D, PPM1E, PPM1F, PPM1G, PPM1K, PPM1L, PPM1N, PPP1CA, PPP1CB, PPP1CC, PPP1R12A, PPP1R12B,
PPP1R12C, PPP1R14A, PPP1R16A, PPP1R16B, PPP1R27, PPP2CA, PPP2CB, PPP2R2B, PPP2R5A, PPP2R5B, PPP2R5C, PPP2R5D, PPP2R5E, PPP3CA, PPP3CB, PPP3CC, PPP4C, PPP5C, PPP5D1P, PPP6C, PPTC7, PRKAA1, PRKAA2, PRKACA, PRKDC,
PRODH2, PSD, PSEN1, PSEN2, PSMA3, PTBP1, PTEN, PTGS2, PTPN1, PTPN11, PTPN12, PTPN13, PTPN14, PTPN18, PTPN2, PTPN20, PTPN21, PTPN22, PTPN23, PTPN3, PTPN4, PTPN5, PTPN6, PTPN7, PTPN9,
PTPRA, PTPRB, PTPRC, PTPRD, PTPRE, PTPRF, PTPRG, PTPRH, PTPRJ, PTPRK, PTPRM, PTPRN, PTPRN2, PTPRO, PTPRQ, PTPRR, PTPRS, PTPRT, PTPRU, PTPRZ1, PURA, PXN, QDPR, RAB11A, RAB11B,
RAB12, RAB14, RAB25, RAB2A, RAB2B, RAB34, RAB39A, RAB39B, RAB42, RAB4A, RAB4B, RABGEF1, RABL2A, RABL2B, RAC1, RAC2, RAC3, RAD51, RAD51B, RAD51C, RAD51D, RAD9B, RAF1, RALA, RALB,
RANBP10, RANBP9, RAP1A, RAP1B, RAP2A, RAP2B, RAP2C, RASD1, RASD2, RASGRF1, RASL10A, RASL10B, RASL11A, RASL11B, RASL12, RBFOX1, RBFOX3, RBL2, RBM20, RBMX, RBPJ, RCC1L, RDX, REL, REM1,
REM2, REN, RERG, RERGL, RESP18, REXO2, RGS1, RGS10, RGS11, RGS12, RGS13, RGS14, RGS16, RGS17, RGS18, RGS19, RGS2, RGS20, RGS21, RGS3, RGS4, RGS5, RGS6, RGS7, RGS8,
RGS9, RHBDL3, RHEB, RHEBL1, RHOA, RHOB, RHOBTB1, RHOBTB2, RHOBTB3, RHOC, RHOD, RHOF, RHOG, RHOH, RHOJ, RHOQ, RHOT1, RHOT2, RHOU, RHOV, RIPK4, RIT1, RIT2, RNASEH1, RNASEL,
RND1, RND2, RND3, RPL10, RPL10L, RPS29, RPS6KB1, RRAD, RRAS, RRAS2, RTN2, RXFP2, RYR1, RYR2, SAE1, SAMD5, SAMSN1, SASH1, SASH3, SCN4A, SCN5A, SCRIB, SDHAF1, SEC23A, SEC23B,
SF1, SFN, SGCA, SGCG, SGK3, SH2D1A, SH2D1B, SH3PXD2A, SHANK1, SHANK2, SHC1, SHC2, SHC3, SHC4, SHROOM2, SHROOM3, SHROOM4, SIL1, SIPA1L1, SIX5, SKP1, SKP2, SLC11A1, SLC11A2, SLC17A5,
SLC22A7, SLC2A1, SLC2A14, SLC2A2, SLC2A3, SLC2A4, SLC2A5, SLC2A7, SLC8A1, SLMAP, SMARCC1, SMARCC2, SMC4, SMG1, SMN1, SMN2, SMOC2, SMTN, SMYD1, SNRPD2, SNTA1, SORBS1, SOS1, SP1, SPAG1,
SPEG, SPON1, SPRYD3, SRF, SRSF1, SRSF2, SRSF6, SSH2, SSH3, SSPN, STAT1, STAT2, STAT3, STAU1, STK11, STK40, STRN4, STYXL2, SYNJ1, SYNJ2, SYNJ2BP, SYNM, TAB1, TAF6L, TAF7,
TAF7L, TAFAZZIN, TAGAP, TAGLN, TAMALIN, TBKBP1, TFRC, TGFB1, TGFB1I1, TGFB2, TGFB3, TIMELESS, TIMM17B, TIPARP, TLR3, TLR7, TLR9, TNFSF13B, TNK2, TNNC1, TNNT2, TNNT3, TNS1, TNS2, TNS3,
TONSL, TP53, TP53RK, TPCN2, TPM1, TPPP2, TPTE, TPTE2, TRAF7, TRAP1, TRIB1, TRIB2, TRIB3, TRIM23, TRIM36, TRIM5, TRIM54, TRIM55, TRIM63, TRIM67, TRIM9, TRPM4, TRRAP, TSSK1B, TSSK2,
TSSK3, TSSK4, TSSK6, TTC8, TTC9, TTN, TUBD1, TWNK, TXLNB, TXNDC2, U2AF1, U2AF1L4, U2AF2, UAP1, UAP1L1, UBE2A, UBE2B, UBE2C, UBE2D1, UBE2D2, UBE2D3, UBE2D4, UBE2E1, UBE2E2, UBE2E3,
UBE2G1, UBE2I, UBE2J1, UBE2K, UBE2L3, UBE2L6, UBE2N, UBE2O, UBE2R2, UBE2S, UBE2T, UBE2U, UBE2W, UBE2Z, UBLCP1, UBR1, UBXN8, UCK1, UCK2, UCKL1, UGP2, USH1C, USP32, UTP14A, UTP14C,
UTRN, VASN, VASP, VAV1, VAV2, VAV3, VCL, VEZT, VPREB1, VPS35, VRK2, VWA1, WAS, WASL, WDFY2, WDR27, WDR38, WDR64, WHRN, XRCC3, YIPF7, YWHAB, YWHAE, YWHAG, YWHAH,
YWHAQ, YWHAZ, ZBTB16, ZBTB3, ZC3H3, ZFX, ZFYVE1, ZFYVE19, ZNF2, ZNF260, ZNF3, ZNF436, ZNF44, ZNF501, ZNF569, ZNF622, ZNF629, ZNF655, ZNF711, ZYX
